# L-lactate dehydrogenase inhibitor activity

Organism: Mus musculus
Source: Gene Ontology annotations
Aspect: molecular function
Evidence codes: ISS sequence or structural similarity

Binds to and stops, prevents or reduces the activity of L-lactate dehydrogenase.

Genes annotated directly (1):
- Gm58496 (predicted gene, 58496): enables, ISS

Identifier: GO:0160193
Parent terms: is a enzyme inhibitor activity
